brain (part 4 of 5)
Danio rerio, ZFIN single-gene phenotypes, by affected structure or process

Cavitated compound organ which is comprised of gray and white matter and surrounds the cerebral ventricular system.

Identifier: ZFA:0000008
Parent terms: is a anatomical entity; is a cavitated compound organ; part of central nervous system
Child terms with annotated genes: hindbrain (705); midbrain hindbrain boundary (203); brain vasculature (94); forebrain (661); midbrain (517); forebrain midbrain boundary (6); choroid plexus (18); supraoptic tract (6); brain nucleus (104); granule cell (9)
Aspect: zebrafish anatomy
Further genes annotated only to more specific terms: 750

Genes whose perturbation gives this phenotype, continued:
- prpf31: (decreased size) WT + MO1-prpf31 ZDB-PUB-110803-38; (apoptotic process increased occurrence) prpf31<hzu12/hzu12> ZDB-PUB-210123-13
- prpf4: (cell death increased occurrence) prpf4<tsu243Tg/tsu243Tg> ZDB-PUB-180904-3; (opaque) prpf4<tsu243Tg/tsu243Tg> ZDB-PUB-180904-3; (increased amount) prpf4<tsu243Tg/tsu243Tg> ZDB-PUB-180904-3; 2 more
- prpf8: (degenerate) prpf8<gl1/gl1> ZDB-PUB-130708-8
- psd2: (edematous) WT + MO1-psd2 ZDB-PUB-151109-1
- psen1: (hydrocephalic) WT + MO3-psen1 ZDB-PUB-071118-32; (increased amount) psen1<uaa10/+> ZDB-PUB-200627-6; (edematous) WT + MO6-psen1 ZDB-PUB-170618-5; 4 more
- psen2: (autophagy increased process quality) psen2<ia52/ia52> ZDB-PUB-230212-25; (increased amount) psen2<ia52/ia52> ZDB-PUB-230212-25; (decreased amount) psen2<ia52/ia52> ZDB-PUB-230212-25; 1 more
- psenen: (primary motor neuron decreased amount) WT + MO1-psenen + MO4-tp53 ZDB-PUB-060210-19; (primary motor neuron spatial pattern) WT + MO1-psenen + MO4-tp53 ZDB-PUB-060210-19; (primary motor neuron spatial pattern) WT + MO1-psenen ZDB-PUB-060210-19; 2 more
- psm6: (degenerate) psm6<zf122/zf122> (AB) ZDB-PUB-080826-21
- psmb1: (decreased size) zf498Tg + CRISPR3-psmb1 ZDB-PUB-200305-6; (morphology) zf498Tg + CRISPR3-psmb1 ZDB-PUB-200305-6; (decreased size) zf498Tg + MO1-psmb1 ZDB-PUB-200305-6; 9 more
- psmc6: (spatial pattern) psmc6<hi3593Tg/hi3593Tg> ZDB-PUB-221209-7
- psmd2: (necrotic) psmd2<tju3/tju3> (TU) ZDB-PUB-190110-6
- psmd3: (morphology) WT + MO1-psmd3 ZDB-PUB-151109-1; (decreased size) WT + MO1-psmd3 ZDB-PUB-151109-1; (edematous) WT + MO1-psmd3 ZDB-PUB-151109-1
- ptch2: (morphology) AB + MO1-ptch2 ZDB-PUB-080519-2
- ptger4a: (ventricular system edematous) WT + MO2-ptger4a ZDB-PUB-140901-1; (hydrocephalic) WT + MO2-ptger4a ZDB-PUB-140901-1
- ptgs1: (ventricular system edematous) WT + MO1-ptgs1 ZDB-PUB-140901-1; (hydrocephalic) TU + MO1-ptgs1 ZDB-PUB-190406-9; (hydrocephalic) WT + MO1-ptgs1 ZDB-PUB-140901-1
- ptgs2a: (ventricular system edematous) WT + MO2-ptgs2a ZDB-PUB-140901-1; (hydrocephalic) TU + MO1-ptgs2a ZDB-PUB-190406-9
- ptk7a: (hydrocephalic) ptk7a<hsc9/hsc9> ZDB-PUB-160611-5; (ventricular system edematous) ptk7a<hsc9/hsc9> ZDB-PUB-160611-5
- ptpn6: (mitotic cell cycle increased process quality) WT + MO1-ptpn6 ZDB-PUB-130131-13
- ptpro: (hydrocephalic) AB + MO2-ptpro ZDB-PUB-130211-5; (hydrocephalic) AB + MO1-ptpro ZDB-PUB-130211-5
- ptw: (quality) ptw<m481> (AB) ZDB-PUB-060503-2
- pum3: (edematous) WT + MO1-pum3 ZDB-PUB-090330-9
- pyr: (morphology) pyr<m124/m124> (AB) ZDB-PUB-970210-22
- qars1: (decreased size) qars1<hi2216Tg/hi2216Tg> ZDB-PUB-140513-303; (apoptotic process increased process quality) qars1<hi2216Tg/hi2216Tg> ZDB-PUB-140513-303
- qdprb.1 (quinoid dihydropteridine reductase b, tandem duplicate 1): (decreased size) AB + MO1-qdprb.1 ZDB-PUB-190418-19; (decreased size) knu3Tg + MO1-qdprb.1 ZDB-PUB-190418-19
- rab5b: (necrotic) WT + MO1-rab5b ZDB-PUB-141206-3; (morphology) WT + MO1-rab5b ZDB-PUB-141206-3
- rab5c: (necrotic) WT + MO1-rab5c ZDB-PUB-141206-3; (necrotic) WT + MO1-rab5c + MO4-tp53 ZDB-PUB-141206-3
- racgap1: (degenerate) racgap1<ta52a/ta52a> ZDB-PUB-160625-7; (decreased amount) racgap1<ta52a/ta52a> ZDB-PUB-160625-7; (absent) racgap1<ta52a/ta52a> ZDB-PUB-160625-7
- rad21a: (necrotic) rad21a<hi2529Tg> ZDB-PUB-060503-2; (decreased amount) rad21a<hi2529Tg/+> ZDB-PUB-201208-4
- ranbp9: (decreased size) WT + MO1-ranbp9 ZDB-PUB-170401-11
- rapgef1a: (morphology) AB + MO2-rapgef1a ZDB-PUB-210410-8; (morphology) ml2Tg + MO2-rapgef1a ZDB-PUB-210410-8; (morphology) AB + MO1-rapgef1a ZDB-PUB-210410-8; 1 more
- rars2: (amorphous) WT + MO1-rars2 ZDB-PUB-110131-36; (hypoplastic) WT + MO1-rars2 ZDB-PUB-110131-36; (hypoplastic) WT + MO2-rars2 ZDB-PUB-110131-36; 3 more
- rb1: (mitotic cell cycle increased occurrence) kca66Tg + CRISPR1-rb1 ZDB-PUB-180622-18; (neoplasm increased amount) WIK + TALEN3-rb1 ZDB-PUB-150909-7; (cell population proliferation increased occurrence) WIK + TALEN3-rb1 ZDB-PUB-150909-7; 7 more
- rbbp4: (decreased size) rbbp4<is60/is60> ZDB-PUB-220311-14; (decreased size) rbbp4<is60/is60> ZDB-PUB-180622-18
- rbfox1: (edematous) WT + MO3-rbfox1 ZDB-PUB-150628-2; (edematous) WT + MO4-rbfox1 ZDB-PUB-150628-2; (decreased amount) rbfox1<sa15940/sa15940> (TL) ZDB-PUB-240221-3; 1 more
- rbm22: (necrotic) rbm22<hi2667Tg> ZDB-PUB-060503-2; (necrotic) rbm22<hi2827aTg> ZDB-PUB-060503-2; (necrotic) rbm22<hi4103Tg> ZDB-PUB-060503-2; 1 more
- rbmx2: (morphology) rbmx2<ya102/ya102> ZDB-PUB-180704-7
- rbp4: (morphology) WT + MO1-rbp4 ZDB-PUB-071023-20
- rcor1: (decreased amount) rcor1<sbu54/sbu54> ZDB-PUB-190714-6
- rdy: (quality) rdy<m529> (AB) ZDB-PUB-060503-2; (quality) rdy<m507> (AB) ZDB-PUB-060503-2; (morphology) rdy<m267/m267> (AB) ZDB-PUB-970210-22; 1 more
- rel: (decreased volume) AB + MO1-rel + MO4-tp53 ZDB-PUB-161007-22
- reln: (absent) reln<ic3032/ic3032> ZDB-PUB-191015-11
- rerea: (decreased size) rerea<tb210/tb210> ZDB-PUB-970210-29; (decreased size) rerea<tw220c/tw220c> ZDB-PUB-970210-29; (degenerate) rerea<tb210/tb210> ZDB-PUB-970210-16; 1 more
- rest (RE1-silencing transcription factor): (increased amount) rest<sbu29/+> ZDB-PUB-160909-3
- rfc2: (apoptotic) rfc2<ck179a/ck179a> ZDB-PUB-241008-4; (increased amount) rfc2<ck179a/ck179a> ZDB-PUB-241008-4; (decreased size) rfc2<ck179a/ck179a> ZDB-PUB-241008-4
- rfc5: (increased amount) rfc5<ck171a/ck171a> ZDB-PUB-241008-4; (decreased size) rfc5<ck171a/ck171a>; knu3Tg ZDB-PUB-241008-4; (apoptotic) rfc5<ck171a/ck171a> ZDB-PUB-241008-4
- rgma: (morphology) AB + CRISPR1-rgma + CRISPR2-rgma ZDB-PUB-190811-5; (morphology) AB + MO2-rgma ZDB-PUB-190811-5; (morphology) AB + MO1-rgma ZDB-PUB-190811-5
- rnaset2: (increased amount) rnaset2<sh532/sh532> ZDB-PUB-200403-184; (engulfment of apoptotic cell increased occurrence) rnaset2<sa138/sa138>; zf148Tg; zf149Tg ZDB-PUB-200422-132; (white matter damaged) rnaset2<umc4/umc4> ZDB-PUB-110110-15; 2 more
- rnf152: (decreased amount) WT + MO1-rnf152 ZDB-PUB-171226-2
- rnf2: (mislocalised) rnf2<ihb806/ihb806> (AB) ZDB-PUB-220921-1; (increased distribution) rnf2<ihb806/ihb806>; ihb807Tg (AB) ZDB-PUB-220921-1; (neuron differentiation decreased process quality) rnf2<ihb806/ihb806> (AB) ZDB-PUB-220921-1
- robo1: (hemorrhagic) WT + CRISPR1-robo1 + CRISPR2-robo1 + CRISPR3-robo1 + CRISPR4-robo1 ZDB-PUB-220519-10
- rot: (necrotic) rot<m108> (AB) ZDB-PUB-060503-2; (necrotic) rot<m345> (AB) ZDB-PUB-060503-2; (necrotic) rot<m344> (AB) ZDB-PUB-060503-2; 3 more
- rp2: (hydrocephalic) AB + MO5-rp2 ZDB-PUB-150703-11; (hydrocephalic) AB + MO1-rp2 ZDB-PUB-150703-11; (hydrocephalic) WT + MO1-rp2 ZDB-PUB-100826-13
- rpa1: (necrotic) rpa1<hi2618Tg> ZDB-PUB-060503-2; (necrotic) rpa1<hi2877bTg> ZDB-PUB-060503-2
- rpe: (hydrocephalic) WT + MO2-rpe ZDB-PUB-161203-11; (hydrocephalic) WT + MO1-rpe ZDB-PUB-161203-11
- rpgra: (hydrocephalic) WT + MO2-rpgra ZDB-PUB-100309-16
- rpgrb: (apoptotic) AB + MO2-rpgrb ZDB-PUB-091215-31; (hydrocephalic) WT + MO1-rpgrb ZDB-PUB-091023-28
- rpl11: (apoptotic) rpl11<hi3820bTg/hi3820bTg> ZDB-PUB-101201-41; (structure) rpl11<hi3820bTg/hi3820bTg> ZDB-PUB-171212-7
- rpl12: (quality) rpl12<hi3076Tg> ZDB-PUB-060503-2
- rpl14: (necrotic) rpl14<hi823Tg> ZDB-PUB-060503-2
- rpl19: (necrotic) rpl19<hi1987Tg> ZDB-PUB-060503-2
- rpl35: (aplastic) AB + MO1-rpl35 ZDB-PUB-140317-34; (quality) rpl35<hi258Tg> ZDB-PUB-060503-2
- rpl35a: (aplastic) AB + MO1-rpl35a ZDB-PUB-140317-34
- rpl36a (ribosomal protein L36A): (necrotic) rpl36a<hi10Tg> ZDB-PUB-060503-2
- rpl6: (quality) rpl6<hi3655bTg> ZDB-PUB-060503-2
- rplp1: (aplastic) AB + MO1-rplp1 ZDB-PUB-140317-34
- rps11: (quality) rps11<hi2799Tg> ZDB-PUB-060503-2
- rps18: (quality) rps18<hi1026Tg> ZDB-PUB-060503-2
- rps19: (necrotic) WT + MO2-rps19 ZDB-PUB-080610-9
- rps27.1: (malformed) WT + MO1-rps27.1 ZDB-PUB-141127-4
- rps3: (aplastic) AB + MO1-rps3 ZDB-PUB-140317-34
- rps3a (ribosomal protein S3A): (necrotic) rps3a<hi1290Tg> ZDB-PUB-060503-2
- rps5: (necrotic) rps5<hi577bTg> ZDB-PUB-060503-2; (necrotic) rps5<hi1364aTg> ZDB-PUB-060503-2
- rps7: (apoptotic process increased process quality) rps7<hi1034bTg/hi1034bTg> ZDB-PUB-150702-3
- rpsa: (necrotic) rpsa<hi1479Tg> ZDB-PUB-060503-2
- rraga: (has fewer parts of type microglial cell) rraga<st77/st77> ZDB-PUB-160118-4; (apoptotic cell clearance decreased occurrence) rraga<st77/st77>; gl22Tg; zf148Tg ZDB-PUB-160118-4; (has fewer parts of type microglial cell) rraga<st77/st77>; gl22Tg ZDB-PUB-160118-4
- rrm2: (necrotic) rrm2<hi1706Tg> ZDB-PUB-060503-2
- rrp1: (quality) rrp1<hi2705aTg> ZDB-PUB-060503-2; (quality) rrp1<hi2689Tg> ZDB-PUB-060503-2
- rrp7a: (decreased size) rrp7a<sa11429/sa11429> (AB/TL) ZDB-PUB-201120-149
- rspo3: (decreased size) WT + MO1-rspo3 ZDB-PUB-140612-1; (decreased size) WT + MO2-rspo3 ZDB-PUB-140612-1
- rtn4a (reticulon 4a): (decreased size) WT + MO11-rtn4a + MO14-rtn4a + MO9-rtn4a ZDB-PUB-140513-98; (decreased size) WT + MO9-rtn4a ZDB-PUB-140513-98
- rtn4b: (decreased size) WT + MO2-rtn4b ZDB-PUB-140513-98
- ruvbl1: (necrotic) ruvbl1<hi1055bTg> ZDB-PUB-060503-2; (necrotic) ruvbl1<hi1944Tg> ZDB-PUB-060503-2
- ruvbl2: (necrotic) ruvbl2<hi2394Tg> ZDB-PUB-060503-2; (DNA damage response increased occurrence) ruvbl2<hi2394Tg/hi2394Tg> ZDB-PUB-130726-12
- rxylt1: (hydrocephalic) WT + MO1-rxylt1 + MO4-tp53 ZDB-PUB-160501-5; (hydrocephalic) WT + MO1-rxylt1 ZDB-PUB-160501-5
- sad: (degenerate) sad<m367/m367> (AB) ZDB-PUB-970210-18
- samhd1a: (apoptotic process increased process quality) samhd1<umc103/umc103> (AB) ZDB-PUB-230324-37; (hemorrhagic) sd2Tg; y1Tg + MO1-samhd1 ZDB-PUB-150213-4; (hemorrhagic) samhd1<umc103/umc103> (AB) ZDB-PUB-230324-37
- sart1: (apoptotic process increased process quality) sart1<zf633/zf633> (TL) ZDB-PUB-201028-1; (apoptotic) sart1<zf633/zf633>; sj2Tg ZDB-PUB-141127-2; (vasculature decreased amount) sart1<zf633/zf633> (TL) ZDB-PUB-201028-1; 3 more
- sash1a: (edematous) mi2001Tg + MO1-sash1a (TU) ZDB-PUB-231002-92; (edematous) mi2001Tg + CRISPR1-sash1a (TU) ZDB-PUB-231002-92
- sat: (quality) sat<m465> (AB) ZDB-PUB-060503-2
- sbd: (folded) sbd<tm337c/tm337c> ZDB-PUB-970210-17; (quality) sbd<tm337c/tm337c> ZDB-PUB-060503-2; (surface feature shape) sbd<tm337c/tm337c> ZDB-PUB-970210-17
- sbno1 (strawberry notch homolog 1 (Drosophila)): (morphology) WT + MO1-sbno1 ZDB-PUB-111011-8
- sbno2a: (morphology) WT + MO1-sbno2a ZDB-PUB-111011-8
- scarb2a: (absent) scarb2a<hi1463Tg/hi1463Tg> ZDB-PUB-160109-8; (quality) scarb2a<hi1463Tg> ZDB-PUB-060503-2
- scg2a: (decreased amount) scg2a<ihb601/ihb601> (AB) ZDB-PUB-180515-9
- scg2b: (MAPK cascade decreased occurrence) scg2b<ihb603/ihb603> (AB) ZDB-PUB-180515-9; (decreased amount) scg2b<ihb603/ihb603> (AB) ZDB-PUB-180515-9
- scgn: (decreased amount) scgn<zf3193/+> ZDB-PUB-230102-7; (decreased amount) scgn<zf3193/zf3193> ZDB-PUB-230102-7; (apoptotic) AB + MO1-scgn ZDB-PUB-200403-29; 5 more
- scinla: (morphology) WT + MO1-scinla ZDB-PUB-030319-11; (decreased size) WT + MO1-scinla ZDB-PUB-030319-11
- scinlb: (morphology) WT + MO2-scinlb ZDB-PUB-090819-3; (apoptotic) WT + MO2-scinlb ZDB-PUB-090819-3
- scn1laa: (transmission of nerve impulse process quality) scn1laa<sa1674/sa1674> (TL) ZDB-PUB-170112-7
- scn1lab: (glutamatergic neuron increased ratio brain GABAergic neuron) nns14Tg; nns25Tg + MO2-scn1lab ZDB-PUB-191011-2; (functionality) AB + MO2-scn1lab ZDB-PUB-150513-4; (synaptic signaling ictal) scn1lab<s552/s552> ZDB-PUB-160617-6; 11 more
- sel1l (SEL1L adaptor subunit of SYVN1 ubiquitin ligase): (edematous) AB + MO2-sel1l ZDB-PUB-171208-7
- sema4d: (malformed) WT + MO1-sema4d ZDB-PUB-130322-37
- septin15: (hydrocephalic) WT + MO1-septin15 ZDB-PUB-140410-21
- ser: (degenerate) ser<tk18/tk18> ZDB-PUB-970210-16; (decreased size) ser<tk18/tk18> ZDB-PUB-970210-29; (decreased size) ser<tk18/tk18> ZDB-PUB-060503-2
- setb: (decreased amount) ia10Tg + MO3-setb ZDB-PUB-210708-2
- setd5: (edematous) WT + MO2-setd5 ZDB-PUB-190914-1; (decreased amount) setd5<zf3885/+> ZDB-PUB-230109-11
- sez6l2: (morphology) WT + MO2-sez6l2 ZDB-PUB-120510-20
- sf3a3: (necrotic) sf3a3<hi1950Tg> ZDB-PUB-060503-2
- sf3b1: (apoptotic) sf3b1<b460/b460> ZDB-PUB-120510-6; (apoptotic) AB + MO1-sf3b1 ZDB-PUB-120510-6
- sf3b4: (necrotic) sf3b4<hi1159Tg> ZDB-PUB-060503-2; (necrotic) sf3b4<hi4070Tg> ZDB-PUB-060503-2
- sf3b5: (necrotic) sf3b5<hi2271Tg> ZDB-PUB-060503-2
- sfpq: (quality) sfpq<m427/m427> (AB) ZDB-PUB-060503-2; (necrotic) sfpq<hi1779Tg> ZDB-PUB-060503-2; (decreased size) sfpq<tr241/tr241> ZDB-PUB-970210-17; 2 more
- sgsh: (microglial cell increased distribution) sgsh<mnu301/mnu301> (TU) ZDB-PUB-210603-38; (microglial cell active) sgsh<mnu301/mnu301> (TU) ZDB-PUB-210603-38; (heparan sulfate proteoglycan catabolic process decreased process quality) sgsh<mnu301/+> (TU) ZDB-PUB-210603-38; 3 more
- shank2b: (decreased amount) shank2b<zf3937/zf3937> (TU) ZDB-PUB-230212-31
- shank3a: (decreased size) WT + MO2-shank3a ZDB-PUB-150418-11; (decreased amount) shank3a<zf4044/zf4044> ZDB-PUB-230702-32; (increased amount) shank3a<zf4044/zf4044> ZDB-PUB-230702-32
- shank3b: (increased size) shank3b<fdu201/fdu201> (TU) ZDB-PUB-180406-5; (decreased amount) shank3b<fdu201/fdu201> (TU) ZDB-PUB-180406-5
- sharpin: (malformed) WT + MO1-sharpin ZDB-PUB-101027-15
- shha: (absent) AB + MO1-shha ZDB-PUB-191206-9
- shm: (necrotic) shm<mi158> ZDB-PUB-060503-2
- si:ch211-213d14.3 (si:ch211-213d14.3): (decreased amount) si:ch211-213d14.3<zf3143/zf3143> ZDB-PUB-190507-8
- sid: (shape) sid<m604/m604> (AB) ZDB-PUB-970210-22
- sim2: (decreased area) zf3660Tg; zf3661Tg + MO2-sim2 (AB) ZDB-PUB-220220-7
- slbp: (increased amount) slbp<ty77e/ty77e> ZDB-PUB-190130-16; (folded) slbp<ty77e/ty77e> ZDB-PUB-970210-17; (quality) slbp<ty77e/ty77e> ZDB-PUB-060503-2; 1 more
- slc12a2: (quality) slc12a2<tg414b/tg414b> ZDB-PUB-060503-2; (morphology) slc12a2<tg414b/tg414b> ZDB-PUB-970210-34
- slc12a8: (hydrocephalic) WT + MO2-slc12a8 ZDB-PUB-161203-11; (hydrocephalic) WT + MO1-slc12a8 ZDB-PUB-161203-11
- slc16a2: (increased amount) AB + MO5-slc16a2 ZDB-PUB-171204-35; (decreased amount) slc16a2<biu4/biu4> ZDB-PUB-160925-3; (increased amount) slc16a2<biu4/biu4> ZDB-PUB-160925-3; 6 more
- slc18a2: (increased distribution) slc18a2<zf3752/zf3752> ZDB-PUB-210818-11; (decreased distribution) slc18a2<zf3752/zf3752> ZDB-PUB-210818-11; (dopamine decreased amount) slc18a2<sus100/+> ZDB-PUB-160124-9; 3 more
- slc1a2b: (regulation of neuronal action potential decreased process quality) slc1a2b<zh7/zh7> ZDB-PUB-211101-7; (neuronal action potential increased spatial extent of a process) slc1a2b<zh7/zh7>; zf498Tg ZDB-PUB-211101-7; (increased amount) slc1a2b<zh7/zh7> ZDB-PUB-211101-7; 6 more
- slc20a1a: (hydrocephalic) AB/TL + MO1-slc20a1a ZDB-PUB-200828-26
- slc25a1a (solute carrier family 25 member 1a): (decreased size) WT + MO1-slc25a1a ZDB-PUB-121105-10
- slc25a46: (malformed) WT + MO1-slc25a46 ZDB-PUB-160821-1; (malformed) WT + MO2-slc25a46 ZDB-PUB-160821-1
- slc2a1a: (compartment boundary amorphous) WT + MO1-slc2a1a ZDB-PUB-060323-23; (compartment boundary amorphous) WT + MO2-slc2a1a ZDB-PUB-060323-23
- slc2a3a: (edematous) WT + MO1-slc2a3a ZDB-PUB-110110-4; (morphology) WT + MO3-slc2a3a ZDB-PUB-200513-11; (compartment boundary amorphous) WT + MO3-slc2a3a ZDB-PUB-200513-11
- slc30a10: (manganese(2+) increased amount) slc30a10<zju12/zju12> ZDB-PUB-170712-13
- slc37a2 (solute carrier family 37 member 2): (phagocytosis decreased occurrence) slc37a2<t30301/t30301> ZDB-PUB-190319-1
- slc39a14: (intracellular manganese ion homeostasis decreased process quality) slc39a14<u801/u801> (AB) ZDB-PUB-160528-7
- slc41a1: (hydrocephalic) WT + MO1-slc41a1 ZDB-PUB-130610-43
- slc48a1b: (hydrocephalic) WT + MO2-slc48a1b ZDB-PUB-080422-6
- slc4a4a: (hydrocephalic) WT + MO1-slc4a4a ZDB-PUB-090727-12
- slc6a3: (dopamine decreased amount) slc6a3<zf3173/zf3173> ZDB-PUB-190724-18
- slc6a6b: (apoptotic) WT + MO1-slc6a6b ZDB-PUB-080415-17
- slc7a7: (lacks all parts of type macrophage) WT + MO1-slc7a7 ZDB-PUB-150512-6; (lacks all parts of type microglial cell) WT + MO1-slc7a7 ZDB-PUB-150512-6; (lacks all parts of type microglial cell) slc7a7<t30713/t30713> ZDB-PUB-150512-6
- slco1c1: (increased amount) slco1c1<biu16/biu16> ZDB-PUB-191206-10
- slf1: (morphology) TU + MO1-slf1 ZDB-PUB-230827-51
- sll: (degenerate) sll<tu43/tu43> ZDB-PUB-970210-16
- smad1: (morphology) WT + MO1-smad1 ZDB-PUB-070907-21
- smad3a: (cell population proliferation increased process quality) ia16Tg + MO1-smad3a ZDB-PUB-141007-1
- smarca4a: (decreased size) smarca4a<a8/a8> ZDB-PUB-230427-57
- smarca5: (necrotic) smarca5<hi550Tg> ZDB-PUB-060503-2
- smarcd1: (morphology) WT + MO3-smarcd1 ZDB-PUB-151109-1
- smc1al: (necrotic) smc1al<hi1113aTg> ZDB-PUB-060503-2; (necrotic) smc1al<hi2327Tg> ZDB-PUB-060503-2; (necrotic) smc1al<hi2068Tg> ZDB-PUB-060503-2; 1 more
- smc2 (structural maintenance of chromosomes 2): (necrotic) smc2<zf3797/zf3797> (AB) ZDB-PUB-210929-8
- smc3: (necrotic) AB + MO2-smc3 ZDB-PUB-061108-9; (necrotic) AB + MO1-smc3 ZDB-PUB-061108-9
- smc4: (necrotic) smc4<hi1143Tg> ZDB-PUB-060503-2
- smo: (quality) smo<b641/b641> (AB) ZDB-PUB-060503-2; (quality) smo<m841> ZDB-PUB-060503-2; (quality) smo<hi1640Tg> ZDB-PUB-060503-2; 3 more
- smpd1: (sphingosine increased amount) smpd1<sh696/sh696> ZDB-PUB-230324-41; (sphinganine increased amount) smpd1<sh696/sh696> ZDB-PUB-230324-41; (ceramide increased amount) smpd1<sh696/sh696> ZDB-PUB-230324-41; 3 more
- snapc1b: (macrophage increased amount) snapc1b<fh111/fh111> (AB) ZDB-PUB-160326-2
- snf8 (SNF8 subunit of ESCRT-II): (decreased size) NHGRI-1 + MO1-snf8 + MO4-tp53 ZDB-PUB-240301-10
- snip1: (morphology) snip1<ya104/ya104> ZDB-PUB-180704-7
- snord26: (deformed) WT + MO2-snord26 ZDB-PUB-110920-7; (deformed) WT + MO1-snord26 ZDB-PUB-110920-7
- snord44: (deformed) WT + MO1-snord44 ZDB-PUB-110920-7; (deformed) WT + MO2-snord44 ZDB-PUB-110920-7
- snrnp200: (malformed) WT + MO1-snrnp200 ZDB-PUB-150703-2
- snrpc: (necrotic) snrpc<hi3936Tg> ZDB-PUB-060503-2; (necrotic) snrpc<hi1371Tg> ZDB-PUB-060503-2
- snw1: (necrotic) snw1<hi296bTg> ZDB-PUB-060503-2
- socs1a (suppressor of cytokine signaling 1a): (hemorrhagic) WT + MO1-socs1a ZDB-PUB-110425-8
- socs3b: (decreased size) AB + MO2-socs3b ZDB-PUB-211015-14; (cell population proliferation decreased process quality) AB + MO2-socs3b ZDB-PUB-211015-14; (decreased amount) AB + MO2-socs3b ZDB-PUB-211015-14
- solr: (quality) solr<m461> (AB) ZDB-PUB-060503-2
- sonb: (edematous) WT + MO1-sonb ZDB-PUB-160823-8
- sorl1: (absent) sorl1<uaa16/uaa16> ZDB-PUB-210103-7; (decreased amount) sorl1<uaa13/uaa13> ZDB-PUB-201021-8; (decreased amount) sorl1<uaa16/+> ZDB-PUB-210103-7
- sox11a: (cell apoptotic) WT + MO3-sox11a ZDB-PUB-140603-3; (decreased size) sox11a<ihb607/ihb607> (AB) ZDB-PUB-201020-32
- sox11b: (cell apoptotic) WT + MO2-sox11b ZDB-PUB-140603-3
- sox17: (symmetry) WT + MO2-sox17 ZDB-PUB-101011-54
- sox3: (nucleus decreased amount) WT + MO1-sox3 + MO2-sox3 ZDB-PUB-080630-4; (decreased size) WT + MO1-sox3 + MO2-sox3 ZDB-PUB-080630-4; (apoptotic) WT + MO1-sox3 + MO2-sox3 ZDB-PUB-080630-4; 1 more
- spag1a: (hydrocephalic) WT + MO1-spag1a ZDB-PUB-131010-15
- spast: (increased amount) spast<ula1/ula1> ZDB-PUB-200422-174; (phosphatidylethanolamine 34:0 zwitterion increased amount) spast<ula1/ula1> ZDB-PUB-200422-174; (phosphatidylethanolamine 36:1 zwitterion increased amount) spast<ula1/ula1> ZDB-PUB-200422-174; 3 more
- spg11: (hydrocephalic) WT + MO1-spg11 ZDB-PUB-100420-31
- spi1b: (myeloid cell decreased amount) zdf11Tg + MO1-spi1b ZDB-PUB-220715-2; (phagocytosis decreased occurrence) WT + MO1-spi1b ZDB-PUB-190319-1; (lacks all parts of type microglial cell) WT + MO1-spi1b ZDB-PUB-150512-6; 3 more
- spm: (quality) spm<m333> (AB) ZDB-PUB-060503-2
- spock1: (increased amount) spock1<hm43/hm43>; sj3Tg ZDB-PUB-230713-39
- spw: (quality) spw<m332> (AB) ZDB-PUB-060503-2; (quality) spw<m541> (AB) ZDB-PUB-060503-2
- spz: (quality) spz<m250> (AB) ZDB-PUB-060503-2
- srpk3 (SRSF protein kinase 3): (decreased amount) srpk3<ck243b/ck243b> ZDB-PUB-240730-17; (decreased distribution) srpk3<ck243b/ck243b> ZDB-PUB-240730-17; (decreased amount) srpk3<ck243a/ck243a> ZDB-PUB-240730-17; 1 more
- srrt: (necrotic) srrt<hi2765Tg> ZDB-PUB-060503-2; (necrotic) srrt<hi2249Tg> ZDB-PUB-060503-2; (necrotic) srrt<hi591Tg> ZDB-PUB-060503-2
- srsf5a: (cell death increased occurrence) WT + MO1-srsf5a ZDB-PUB-170922-3; (necrotic) WT + MO1-srsf5a ZDB-PUB-170922-3
- ssw: (quality) ssw<m762> (AB) ZDB-PUB-060503-2; (degenerate) ssw<m762/m762> (AB) ZDB-PUB-970210-18
- std: (quality) std<m702> (AB) ZDB-PUB-060503-2
- stil: (cell death increased occurrence) stil<da15/da15> ZDB-PUB-000309-36; (necrotic) stil<hi1262Tg> ZDB-PUB-060503-2; (decreased size) stil<da15/da15> ZDB-PUB-000309-36; 1 more
- stra6l: (hydrocephalic) stra6l<sa10706/sa10706> ZDB-PUB-171128-15
- strada: (action potential increased frequency) strada<s3036/s3036> ZDB-PUB-210605-3; (action potential increased occurrence) strada<s3036/s3036> ZDB-PUB-210605-3
- stub1: (proteasome assembly decreased process quality) stub1<zf3824/zf3824> (TL) ZDB-PUB-211012-6
- stx1b: (decreased amount) AB + MO1-stx1b ZDB-PUB-181212-21; (decreased amount) AB + MO2-stx1b ZDB-PUB-181212-21
- stx4: (lacks all parts of type midbrain hindbrain boundary) stx4<ci1016/ci1016> ZDB-PUB-220524-4
- stxbp1b: (action potential increased occurrence) stxbp1b<s3038/s3038> ZDB-PUB-210605-3; (action potential increased frequency) stxbp1b<s3038/s3038> ZDB-PUB-210605-3
- sug: (degenerate) sug<te352/te352> ZDB-PUB-970210-16; (quality) sug<te352/te352> ZDB-PUB-060503-2
- sult4a1: (absent) sult4a1<uab2/uab2> (AB) ZDB-PUB-150503-2
- sumf1: (microglial cell increased amount) sumf1<la015919Tg/la015919Tg> (TL) ZDB-PUB-220622-49; (N-acetylgalactosamine-6-sulfatase activity absent process) sumf1<la015919Tg/la015919Tg> (TL) ZDB-PUB-220622-49; (cerebroside-sulfatase activity absent process) sumf1<la015919Tg/la015919Tg> (TL) ZDB-PUB-220622-49
- supt5h (SPT5 homolog, DSIF elongation factor subunit): (morphology) supt5h<sk8/sk8> ZDB-PUB-081105-15
- supt6h: (quality) supt6h<m313/m313> (AB) ZDB-PUB-060503-2; (morphology) supt6h<m313/m313> (AB) ZDB-PUB-970210-22
- surf1: (transparent) surf1<cri1/cri1> ZDB-PUB-230217-33; (increased size) surf1<cri2/cri2> ZDB-PUB-230822-51; (decreased size) surf1<cri1/cri1> ZDB-PUB-230822-51; 3 more
- surf6: (necrotic) surf6<hi1769Tg> ZDB-PUB-060503-2
- svep1: (physical object quality) svep1<hu4767/hu4767> ZDB-PUB-170210-6
- syngap1b: (decreased size) WT + MO1-syngap1b ZDB-PUB-150418-11
- szt2: (morphology) TU + MO1-szt2 ZDB-PUB-230827-51
- taf1 (TAF1 RNA polymerase II, TATA box binding protein (TBP)-associated factor): (edematous) taf1<uu1941/uu1941> (AB) ZDB-PUB-190726-3; (decreased volume) taf1<stl456/stl456> ZDB-PUB-231002-109; (edematous) taf1<uu1931/uu1931> (AB) ZDB-PUB-190726-3
- taf5: (decreased volume) taf5<stl325/stl325> ZDB-PUB-231002-109
- tango2: (atrophied) tango2<zju504/zju504> (AB) ZDB-PUB-221021-1
- taok2a: (morphology) WT + MO1-taok2a ZDB-PUB-120510-20
- taok2b: (morphology) WT + MO1-taok2b ZDB-PUB-120510-20
- tardbpa: (absent) tardbpa<mde222/mde222> (AB) ZDB-PUB-130322-12
- tardbpb: (absent) tardbpb<mde198/mde198> (AB) ZDB-PUB-130322-12; (absent) tardbpb<mde897/mde897> (AB) ZDB-PUB-130322-12
- tars2: (apoptotic process increased process quality) NHGRI-1 + MO1-tars2 ZDB-PUB-230716-47
- tasp1: (decreased area) tasp1<s4006/s4006> (EKW) ZDB-PUB-220506-23
- tbc1d23: (decreased size) AB + MO2-tbc1d23 ZDB-PUB-170822-8; (decreased amount) WT + MO1-tbc1d23 ZDB-PUB-191022-12; (decreased size) AB + MO1-tbc1d23 ZDB-PUB-170822-8; 2 more
- tbcd: (hydrocephalic) WT + MO1-tbcd ZDB-PUB-161105-25; (neuron decreased amount) WT + MO1-tbcd ZDB-PUB-161105-25
- tbx1: (quality) tbx1<tu285/tu285> ZDB-PUB-060503-2
- tcf7: (wholly posteriorized) WT + MO1-tcf7 ZDB-PUB-070122-30
- tcf7l1b: (decreased size) WT + MO1-tcf7l1b ZDB-PUB-030319-1
- tcp1: (necrotic) tcp1<hi1907Tg> ZDB-PUB-060503-2; (morphology) WT + MO1-tcp1 ZDB-PUB-100119-20; (necrotic) tcp1<hi3564Tg> ZDB-PUB-060503-2; 1 more
- tdgf1: (decreased size) tdgf1<tz257/tz257> ZDB-PUB-060503-2; (morphology) tdgf1<m134/m134> (AB) ZDB-PUB-970210-22
- tead1b: (morphology) TU + MO1-tead1b ZDB-PUB-230827-51
- tem: (quality) tem<m657> (AB) ZDB-PUB-060503-2
- tep: (necrotic) tep<m447> (AB) ZDB-PUB-060503-2
- terf2 (telomeric repeat binding factor 2): (degenerate) terfa<hi3678Tg/hi3678Tg> ZDB-PUB-080826-21; (necrotic) terfa<hi1182Tg> ZDB-PUB-060503-2; (necrotic) terfa<hi3678Tg> ZDB-PUB-060503-2
- tesmin: (increased amount) tesmin<zf3606/zf3606> (AB) ZDB-PUB-220317-5
- tew: (decreased size) tew<m303> (AB) ZDB-PUB-060503-2; (morphology) tew<m303/m303> (AB) ZDB-PUB-970210-22
- tfap2a: (quality) tfap2a<m819/m819> ZDB-PUB-060503-2
- tfap2e: (hydrocephalic) tfap2e<bn2/bn2>; sb2Tg (AB/TL) ZDB-PUB-250109-32; (hydrocephalic) sb2Tg + MO2-tfap2e ZDB-PUB-250109-32; (decreased volume) sb2Tg + MO3-tfap2e ZDB-PUB-250109-32; 2 more
- tfg: (apoptotic process increased process quality) ml2Tg + MO1-tfg ZDB-PUB-220824-1; (apoptotic process increased process quality) ml2Tg + MO2-tfg ZDB-PUB-220824-1
- tfr1b: (necrotic) WT + MO1-tfr1b ZDB-PUB-041130-10
- tfr2: (iron(3+) increased amount) tfr2<f6/f6> ZDB-PUB-180614-17
- thap11: (malformed) WT + MO1-thap11 ZDB-PUB-170428-1
- thc: (quality) thc<m681> (AB) ZDB-PUB-060503-2
- thnsl2: (edematous) WT + MO1-thnsl2 ZDB-PUB-151109-1; (decreased size) WT + MO1-thnsl2 ZDB-PUB-151109-1
- thraa: (decreased amount) AB + MO4-thraa ZDB-PUB-160124-1
